microRNA set: NAD-dependent histone deacetylase activity (GO:0017136)
Species: Rattus norvegicus
Database: miEAA, GO Annotations indirect mature

microRNAs (6):
rno-miR-200a-3p rno-miR-34a-5p rno-miR-9a-5p rno-miR-140-5p rno-miR-93-5p rno-miR-138-5p
